Organism: Homo sapiens
Source: DSigDB
Evidence: approved drug, PubChem bioassay activity

Targets (4):
- POLH (DNA polymerase eta): Potency 44.6684 uM
- PABPC1 (poly(A) binding protein cytoplasmic 1)
- POLK (DNA polymerase kappa): Potency 50.1187 uM
- GLS (glutaminase): Potency 12.5893 uM

Compound: AMPICILLIN SODIUM
